Organism: Homo sapiens
Source: miEAA, miRTarBase mature

microRNAs (68):
hsa-miR-1228-3p, hsa-miR-124-3p, hsa-miR-1285-3p, hsa-miR-1289, hsa-miR-129-5p, hsa-miR-1304-3p, hsa-miR-143-3p, hsa-miR-29a-5p, hsa-miR-3149, hsa-miR-3187-5p, hsa-miR-3194-3p, hsa-miR-3198, hsa-miR-32-5p, hsa-miR-3663-5p, hsa-miR-3689d, hsa-miR-377-5p, hsa-miR-411-5p, hsa-miR-4258, hsa-miR-4294, hsa-miR-4309, hsa-miR-431-5p, hsa-miR-4423-5p, hsa-miR-4524a-3p, hsa-miR-4534, hsa-miR-455-3p,
hsa-miR-4707-3p, hsa-miR-4708-5p, hsa-miR-4770, hsa-miR-4781-3p, hsa-miR-4793-3p, hsa-miR-488-3p, hsa-miR-508-5p, hsa-miR-510-3p, hsa-miR-5189-5p, hsa-miR-5691, hsa-miR-6086, hsa-miR-6088, hsa-miR-612, hsa-miR-6131, hsa-miR-6134, hsa-miR-6499-3p, hsa-miR-6501-5p, hsa-miR-6512-3p, hsa-miR-6514-5p, hsa-miR-6516-5p, hsa-miR-661, hsa-miR-665, hsa-miR-6720-5p, hsa-miR-6805-3p, hsa-miR-6832-5p,
hsa-miR-6840-3p, hsa-miR-6843-3p, hsa-miR-6848-3p, hsa-miR-6849-3p, hsa-miR-6851-5p, hsa-miR-6860, hsa-miR-6872-3p, hsa-miR-6880-5p, hsa-miR-744-3p, hsa-miR-766-3p, hsa-miR-7703, hsa-miR-7847-3p, hsa-miR-8055, hsa-miR-8082, hsa-miR-924, hsa-miR-92a-3p, hsa-miR-92b-3p, hsa-miR-939-3p

microRNA set: SLC25A16
